resistance to chemicals: decreased (amikacin)
Saccharomyces cerevisiae S288C, Saccharomyces Genome Database phenotype annotations

Parent terms: is a resistance to chemicals: decreased

Genes whose perturbation gives this phenotype (2):
- SUB1 (chromatin-binding transcription coactivator SUB1): null, classical genetics, moderately sensitive compared to wt cells PMID:36708127
- TRM9 (tRNA (carboxymethyluridine(34)-5-O)-methyltransferase): null, classical genetics, >60% growth inhibition compared to <15% in wt cells when treated with sub-lethal concentrations PMID:36708127
